# abnormal blood vessel morphology

Organism: Xenopus laevis
Source: Xenbase phenotype annotations

Any unspecified morphological anomaly of the blood vessel, such as, for example, abnormal shape or colour.

Genes whose perturbation gives this phenotype (1):
- sox13.S (SRY-box 13 S homeolog): morpholino injection PMID:20308572

Identifier: XPO:0101686
Synonyms: abnormal morphology of blood vessel
